Organism: Homo sapiens
Source: ChEA3 tissue library, skin
Content: genes co-expressed with the factor in samples of this tissue

Co-expressed genes (300):
CTCFL LILRA2 NPFFR1 SPIB FRRS1L YWHAQP5 FCAR RP11-566K19.12 SERPINA10 CFAP97D1 IYD CIBAR1P2 CDC20B ZNF382 TLR10 PLEKHD1 PPP5D1P SLC14A2 AP006285.1 AP006285.2 ASB18 TVP23A F2RL3 NLRP12 BCL2L15
RP3-329A5.1 MDS2 NPAP1 LY9 AC156455.2 ATP1A4 HCAR1 RP11-169L17.3 LHFPL5 KCTD19 A1BG HAMP OLA1P3 CEACAM22P ZNF169 CTD-2552B11.3 NIBAN3 SLC52A1 RP5-1000K24.2 SVOP TPTE2P2 TMC2 SCN11A AC110926.4 GALR1
C5AR2 PTCHD1 RP11-586D19.1 PDCD6IPP2 RP11-153M7.3 RP11-229P13.2 KIF6 TCF23 SEPTIN14 ABHD1 ZNF385C PKD1L2 RPS6P20 NUGGC PSPN CYP1A2 CYP3A43 RP11-307A17.2 KIR3DX1 SSTR2 CTRC CTD-2554C21.2 SAG TMEM213 MCF2L2
STMND1 MEFV SRARP CYP17A1 ZNF713 MORN3 SLC28A2 TOGARAM2 ACBD7 MRPS17P1 CTD-2521M24.4 ZBTB8B CLNK ADGRD2 NCMAP RP11-809N15.3 ONECUT3 C4BPB GOLGA6L22 OTUD6A PDE6A RP11-153I24.5 CCDC198 OR51E2 LGSN
SCN3B FAM227A ACSL6 ZIM3 TMPRSS11BNL MOBP CCDC27 SLC2A5 EFCAB5 SLC36A2 AGBL4 ZNF785 KCNA7 MYT1L C1orf167 POLN CATSPERG LILRA6 TMEM266 TTC16 SLC26A8 TERB1 PDE4C PRR19 SIGLEC8
CA5A FBXO24 ADRA1A SHISAL2A TMEM130 C8orf34 LINC02898 DGKB GLIPR1L2 RHOH RP11-270M14.1 CASP16P RP11-44F14.1 ABCC13 CRX EFCAB12 TMEM236 CFAP74 SLC11A1 GABRG3 FOXL2NB C2orf81 AC073065.3 ACSM2B OTOA
ANXA13 VENTXP4 IL12RB1 ZNF665 MYCBPAP ACOXL ZNF774 AP4S1 SCIMP LAIR1 ZNF793 GRM6 CHRNA7 RP11-1016B18.1 RPS6KL1 POU5F1B KCNK3 TRIM73 PTGES3L ZNF556 NR1I3 RP11-124D2.7 RP11-402K9.1 KCNG4 AC009303.3
SYCP1 MSANTD1 EFCAB3 TEX35 CFAP92 ESR2 GAPDHP72 PYHIN1 SPATA6L CCDC62 RP11-208P4.1 FAM153CP FAM47E C2orf92 UNC13C IZUMO1 SULT2A1 SYNPO2L PCDH11Y RHEX PCDHGA6 AC016712.1 ADAM29 STRC CCDC30
FFAR4 ZNF674 CHST6 AK9 GOLGA8R USHBP1 FAM186A CTD-3193K9.1 KBTBD12 OPRM1 BEND2 RP11-97C18.1 EYS CRTAM NYAP2 TMEM78 MKRN9P KLRK1 UGT1A1 ANKRD62 ATP6V0D2 TECRL SLAMF6 THAP6 LRRC74B
SIGLEC11 SLC5A5 WDR31 SCN1A CTC-281F24.3 KCNE1 CSTL1 SIDT1 HSPE1P10 RP11-484L7.2 PLA2G2C ZNF383 VSIG1 CRYBB2P1 NMNAT1 AARD MAPT LILRB1 PDZD7 DMBT1L1 CTC-543D15.1 IZUMO2 RP11-77H9.1 ST8SIA5 ZNF835
NWD1 RP3-449O17.1 PRR27 MTND4P30 AGXT ZDHHC8BP DACT3 TVP23C IAPP ACSM2A SLC24A2 MRLN RHBG FABP2 GPR82 CTB-134H23.3 ANKRD30B HTRA4 TMEM239 RP11-15G8.1 RP11-58E21.1 NANOGP1 LRRD1 SLC13A5 ZNF557
HMGB1P8 KLB ANKLE1 SMIM31 ACTG1P9 TSLIG3C SLA2 IL10 LINC03042 BTNL9 TRPM8 HRH4 WDR97 C12orf60 RP11-597G23.1 WBP2NL RP11-648O15.1 GLRA3 CATIP DRC8 SYT5 CTD-2547L16.3 TOR1AIP2 ZNF660 TFPI

Transcription factor: ZNF233 (zinc finger protein 233)
